Organism: Candida albicans SC5314
Source: Gene Ontology annotations
Aspect: molecular function
Evidence codes: IDA direct assay; IGI genetic interaction; IMP mutant phenotype; ISS sequence or structural similarity

Genes annotated directly (1):
- CYR1: enables, IGI with SGD:S000003542 PMID:10870107; IMP PMID:11694594; IDA PMID:21666074; ISS PMID:10870107; 2 more

GO term: adenylate cyclase activity
Catalysis of the reaction: ATP = 3',5'-cyclic AMP + diphosphate.
Identifier: GO:0004016
Synonyms: adenylyl cyclase activity
Parent terms: is a cyclase activity; is a phosphorus-oxygen lyase activity
